Organism: Bacillus subtilis 168
Source: iModulonDB, dataset nicolas
Method: independent component analysis of an RNA expression compendium
Expression variance explained: 3.63%

Member genes:
- yaaH (BSU_00160): N-acetylglucosaminidase [Cell wall/membrane/envelope biogenesis]
- cwlJ (BSU_02600): spore coat protein, cell wall hydrolase [Cell wall/membrane/envelope biogenesis]
- cotJA (BSU_06890): unknown [Function unknown]
- cotJB (BSU_06900): unknown [Function unknown]
- cotJC (BSU_06910): putative manganese catalase [Inorganic ion transport and metabolism]
- S246 (new_756987_757065): intergenic region
- yfhD (BSU_08490): unknown [Function unknown]
- sspE (BSU_08660): small acid-soluble spore protein (major gamma-type SASP) [Function unknown]
- prkA (BSU_08970): putative serine protein kinase [Signal transduction]
- S314 (new_975132_975230): 5'UTR of yhbH
- yhcQ (BSU_09180): unknown [Cell wall/membrane/envelope biogenesis]
- yhcV (BSU_09230): unknown [Function unknown]
- sspB (BSU_09750): small acid-soluble spore protein (major beta-type SASP) [Function unknown]
- S342 (new_1050235_1050345_c): 5'UTR of sspB
- yheD (BSU_09770): ATP-binding spore coat protein [Coenzyme transport and metabolism]
- yheC (BSU_09780): ATP-binding spore coat protein [Coenzyme transport and metabolism]
- S343 (new_1053254_1053359_c): 5'UTR of yheC
- S357 (new_1077024_1077320_c): independent transcript
- S387 (new_1157170_1157236): 5'UTR of asnO
- asnO (BSU_10790): asparagine synthase (glutamine-hydrolysing) [Amino acid transport and metabolism]
- cotO (BSU_11730): spore coat morphogenetic protein [Function unknown]
- cotZ (BSU_11740): spore crust protein (insoluble fraction) [Function unknown]
- S420 (new_1249889_1250015_c): intergenic region
- cotY (BSU_11750): spore crust protein (insoluble fraction) [Function unknown]
- cotT (BSU_12090): spore coat protein (inner)
- yknT (BSU_14250): spore coat protein [Function unknown]
- S538 (new_1549384_1549464): 5'UTR of ylaK
- csfG (new_1569226_1569349_c): independent transcript
- gerR (BSU_15090): unknown [Function unknown]
- ymfJ (BSU_16880): unknown [Function unknown]
- S610 (new_1774965_1775066): 5'UTR of cotE
- cotE (BSU_17030): spore coat morphogenetic protein [Function unknown]
- sspP (BSU_17980): probable small acid-soluble spore protein (minor) [Function unknown]
- sspO (BSU_17990): small acid-soluble spore protein (minor)
- sspN (BSU_18020): small acid-soluble spore protein (minor)
- tlp (BSU_18030): thioredoxin-like protein [Function unknown]
- yozN (BSU_19270): unknown [Function unknown]
- yocN (BSU_19280): unknown [Function unknown]
- yodT (BSU_19740): unknown [Coenzyme transport and metabolism]
- spoIVA (BSU_22800): ATPase, basement layer protein for spore coat assembly [Function unknown]
- S862 (new_2387674_2387835_c): 5'UTR of spoIVA
- yqfX (BSU_25080): unknown [Function unknown]
- yqfT (BSU_25120): unknown [Function unknown]
- comER (BSU_25600): putative pyrroline-5-carboxylate reductase [Amino acid transport and metabolism]
- S964 (new_2642036_2642116): 3'UTR of comER
- sigK (BSU_25760): [SW|RNA polymerase ][SW|sporulation]-specific [SW|sigma factor](sigma-K) (5' part of the gene)
- S1041 (new_2802122_2802357): 5'UTR of glnQ
- glnH (BSU_27440): glutamine [SW|ABC transporter] (binding protein) [Amino acid transport and metabolism]
- yrzQ (BSU_27468): unknown
- yrzR (BSU_27469): unknown [Function unknown]
- yrrD (BSU_27470): forespore-specific sporulation protein [Function unknown]
- ysxE (BSU_28100): inner spore coat protein [Function unknown]
- spoVID (BSU_28110): spore coat morphogenetic protein [Cell wall/membrane/envelope biogenesis]
- gerW (BSU_29500): germination protein [Function unknown]
- sspA (BSU_29570): small acid-soluble spore protein (major alpha-type SASP)
- ytzL (BSU_30739): unknown [Function unknown]
- S1278 (new_3410379_3410465): 5'UTR of oxdC
- oxdC (BSU_33240): oxalate decarboxylase [Carbohydrate transport and metabolism]
- sspJ (BSU_33340): small acid-soluble spore protein (minor)
- S1405 (new_3748336_3748420_c): intergenic region
- spoIIID (BSU_36420): transcriptional regulator [Transcription]
- usd (BSU_36430): putative [[protein|90DCE4F286D2C151D8BDBF0E024E6BBEC94E2397]] leader peptide
- spoIIQ (BSU_36550): part of the transmembrane channel linking the mother cell and the forespore [Cell wall/membrane/envelope biogenesis]
- S1463 (new_3893312_3893440): 5'UTR of gerQ
- gerQ (BSU_37920): spore coat protein [Function unknown]
- ywcI (BSU_38080): unknown
- S1467 (new_3907315_3907453_c): 5'UTR of ywcI
- cotF (BSU_40530): spore coat protein [Cell wall/membrane/envelope biogenesis]

iModulon: SigE / G – Sporulation 3 iModulon
Regulator: [SigE]  or  [SigG]
Function: Spore coat production, transcription factor and regulator expression, spore DNA protection, spore stress resistance
Category: Sporulation
Overlap with the known regulon: precision 79%, recall 11%
